metallodipeptidase activity (GO:0070573)
Homo sapiens, miEAA, GO Annotations indirect mature

microRNAs (2):
hsa-miR-26b-5p, hsa-miR-335-5p
